Organism: Homo sapiens
Source: ChEA3 tissue library, brain
Content: genes co-expressed with the factor in samples of this tissue

Co-expressed genes (300):
ADAM9, CA12, SPARC, NOTCH2, TMBIM6, DUSP6, CALU, FNDC3B, SPRY2, CTB-60B18.10, CGB3, CTB-60B18.6, MAF, TMEM64, CD164, GNG12, BCAS2P3, CFI, ARID5B, IQGAP1, CD44, RPE65, TMED7, NRK, CDH6,
RP11-193F5.4, CD59, MEST, DAB2, SDC2, PALLD, SEPTIN2, TMED10, WLS, ANXA5, RHOJ, WWTR1, CCL2, SPRY1, MT-CYB, CGB1, TMEM263, CRYZ, FZD3, LTBP1, ITGB5, FSTL1, SNTB1, EPS8, MALT1,
EPCIP, FYTTD1, BZW1, EFHC1, HEG1, ELK3, ATL3, COL4A5, RAB31, CCDC80, PMP22, ENAH, MAGT1, LRATD2, ITPRID2, CHST3, SAMD8, TAB2, ARL6IP1, LAPTM4A, FBXO32, SSPN, TGFB2, ADAM12, SYPL1,
LAMC1, ADGRL4, TM9SF3, CRISPLD1, CAP1, PLOD1, IL17RD, SEMA6A, CAMK2D, ARPC5, GCNT1, BMPR1A, CALD1, MAMDC2, EGFL6, NRP2, ANXA1, FABP7, RCAN1, CANX, SELENON, MORF4L1, CTBS, AMIGO2, VCL,
LHB, UBE2H, TASOR, SMIM30, DCBLD2, PON2, TNC, P4HA1, NEK6, IFI16, ARSJ, NUP50, CUL4B, ABHD4, TRAM2, TRIB2, ETV4, RASSF9, WNT2B, SETP16, MTMR11, SEL1L3, SGCB, MATN2, FAM114A1,
ARHGAP18, TPBG, FKBP9, LAMB2, HEATR5A, STT3A, SDCBP, MAML2, EML4, GLIPR1, BCAT1, PDE3A, BBOX1, GNB4, CDK6, ARF4, ERLIN2, GAN, CPNE8, GPX8, ANTXR1, ZNF436, GJA1, ETV5, CSNK1A1,
SH3BP4, SNRPGP10, PROS1, LPP, TNFRSF10D, EMC2, TSPAN6, GALNT10, TWF1, OTX2, RDH10, IRS1, ACTA2, SEC23A, PTPRG, TMEM47, TMX3, TSPAN3, RFX3, PPIB, TLE4, HAS2, ZIC5, TIMP2, TEAD1,
TAPBP, ACSS3, C6orf62, IL33, EMP1, ADAMTS3, RAB18, TAF13, ADAM10, DNAJC3, SOX9, ITGB1, COLEC12, CALB1, SEMA6D, PTN, PPP1CB, LIMA1, LEPROT, RP11-281B1.2, KIRREL1, ILK, CAPZA1, CPD, FYCO1,
DLG5, P3H2, VPS35, EIF4G2, PLOD2, OSMR, LGR4, MINPP1, HACD3, SLC26A2, SLC1A3, OLFML3, GNG11, ARRDC4, MSN, PPIC, NEDD1, S100A11, ACTR3, TNPO1, PAICS, PGM3, DYNC2H1, DCTN4, CALM2,
STAT3, PDGFC, ADAMTS16, SDCBPP1, ANXA2, MRC2, MMP16, CRIM1, LGALS3BP, FAT1, RHOC, EYA4, CTNNA1, SPRY4, ARMCX2, SSR1, GPC6, ADM, LGALS3, ANXA2P2, ASAH1, EDNRB, SLC38A2, EIF4E, ZMAT3,
NLGN4X, GNAI3, RBM47, TGIF1, MORF4L2, SHROOM3, GNS, STK38L, RSPO3, ZFAND6, PHLDA1, RSPRY1, MYL6, ARHGAP29, SEC24B, TMOD3, FBN2, ZSCAN22, CDCP1, EMP3, IBTK, PARP14, RNF217, AHR, KITLG,
TRAM1, ADAMTS15, HSP90B1, TBC1D23, ACTG2, C1GALT1C1L, ELOVL5, PLXDC2, YWHAZ, DOCK5, ARHGAP31, ADAM19, HIF1A, ARF6, LIX1L, XPO1, SERPINB6, CCNG1, PLEKHG1, DKK2, ADAMTS12, COPB1, NHSL1, ZFX, CYBRD1

Transcription factor: GLIS3 (GLIS family zinc finger 3)
